Relations of Homo sapiens FBH1 in MSigDB transcription factor motif sets, through Pathway Commons

FBH1 has its expression controlled by ESRRA; MECOM; SF1.